Organism: Bos taurus
Source: Gene Ontology annotations
Aspect: biological process
Further genes annotated only to more specific terms: 377
Evidence codes: IEA electronic annotation

Genes annotated directly: involved in, IEA (5):
- GSK3A (glycogen synthase kinase 3 alpha)
- GSK3B (glycogen synthase kinase 3 beta)
- MECP2 (methyl-CpG binding protein 2)
- PTEN (phosphatase and tensin homolog)
- SIRT2 (sirtuin 2)

GO term: negative regulation of developmental process
Any process that stops, prevents or reduces the rate or extent of development, the biological process whose specific outcome is the progression of an organism over time from an initial condition (e.g. a zygote, or a young adult) to a later condition (e.g. a multicellular animal or an aged adult).
Identifier: GO:0051093
Synonyms: down regulation of developmental process; down-regulation of developmental process; downregulation of developmental process
Parent terms: is a negative regulation of biological process; is a regulation of developmental process
Regulates: negatively regulates developmental process
Child terms with annotated genes: negative regulation of germinal center formation (2); negative regulation of Wnt signaling pathway involved in heart development (1); negative regulation of mitochondrial fusion (6); negative regulation of cell differentiation (271); negative regulation of epidermis development (4); negative regulation of isotype switching (1); negative regulation of muscle organ development (4); negative regulation of developmental growth (19); negative regulation of hair follicle development (1); negative regulation of nervous system development (37); negative regulation of blood vessel remodeling (1); negative regulation of epithelial cell proliferation involved in prostate gland development (1); negative regulation of dendritic spine development (3); negative regulation of cartilage development (9); negative regulation of biomineral tissue development (11); negative regulation of neuron projection regeneration (6); negative regulation of mesenchymal cell proliferation involved in ureter development (1); negative regulation of kidney development (3); negative regulation of pre-B cell receptor expression (1); negative regulation of bone trabecula formation (1); negative regulation of cardiac chamber formation (1); negative regulation of vasculature development (55); negative regulation of lymphangiogenesis (1); negative regulation of muscle tissue development (5); negative regulation of stem cell population maintenance (1); negative regulation of bone development (1); negative regulation of lactation (4); negative regulation of adipose tissue development (2); negative regulation of morphogenesis of an epithelium (3); negative regulation of gonad development (3); negative regulation of metanephric S-shaped body morphogenesis (1); negative regulation of metanephric comma-shaped body morphogenesis (1); negative regulation of dendrite development (3); negative regulation of synapse maturation (2); negative regulation of ovarian follicle development (2); negative regulation of mesoderm development (1); negative regulation of ectoderm development (1); negative regulation of lamellipodium morphogenesis (2); negative regulation of mesenchymal cell proliferation involved in lung development (1)
